Organism: Rattus norvegicus
Source: Gene Ontology annotations
Aspect: cellular component
Evidence codes: EXP inferred from experiment; IBA biological aspect of ancestor; IDA direct assay; IEA electronic annotation; ISO sequence orthology; ISS sequence or structural similarity; TAS traceable author statement

Genes annotated directly (21):
- Acp2: located in, ISS; IEA; ISO
- Cubn (cubilin): located in, IDA PMID:15578272
- Epdr1 (ependymin related 1): located in, EXP PMID:16954209; IEA; ISO
- Faslg (Fas ligand): located in, IEA
- Gusb (glucuronidase, beta): is active in, ISO
- Hsp90aa1 (heat shock protein 90 alpha family class A member 1): located in, TAS; IEA
- Hsp90ab1 (heat shock protein 90 alpha family class B member 1): located in, TAS; IEA
- Hspa8 (heat shock protein family A (Hsp70) member 8): located in, TAS
- Ids (iduronate 2-sulfatase): is active in, IEA; ISO | located in, IEA
- Idua (alpha-L-iduronidase): is active in, ISO | located in, IEA
- Lgmn (legumain): is active in, ISS; IBA; ISO
- Neu1 (neuraminidase 1): located in, IEA
- Neu4 (neuraminidase 4): located in, ISO
- Nsg1 (neuronal vesicle trafficking associated 1): located in, IDA PMID:28874679; IEA
- Nsg2 (neuronal vesicle trafficking associated 2): located in, IDA PMID:28874679; IEA
- Pdgfrb (platelet derived growth factor receptor beta): located in, IEA
- Pld3 (phospholipase D family, member 3): is active in, ISS; ISO | located in, ISS; IEA; ISO
- Rnase1 (ribonuclease A family member 1, pancreatic): located in, TAS
- Rnaset2 (ribonuclease T2): is active in, IEA; ISO | located in, IEA
- Scarb2 (scavenger receptor class B, member 2): located in, ISO
- Sgsh (N-sulfoglucosamine sulfohydrolase): is active in, IEA

Genes annotated directly: located in, IEA; ISO (4):
Gba1, Plbd2, Snrnp70, Man2b1

Genes annotated directly: is active in, IEA; ISO (4):
- Naglu (N-acetyl-alpha-glucosaminidase)
- Npc2 (NPC intracellular cholesterol transporter 2)
- Hgsnat (heparan-alpha-glucosaminide N-acetyltransferase)
- Man2b2 (mannosidase, alpha, class 2B, member 2)

Further genes annotated to more specific terms (3):
- Lamp2 (lysosome associated membrane protein 2)
- Spata31 (spermatogenesis associated 31)
- Zp3r (zona pellucida 3 receptor)

GO term: lysosomal lumen
The volume enclosed within the lysosomal membrane.
Identifier: GO:0043202
Parent terms: is a vacuolar lumen; part of lysosome
Child terms with annotated genes: acrosomal lumen (2); lysosomal matrix (2)
